microRNA set: CCUGGAC
Species: Homo sapiens
Database: miEAA, miRBase Seed family mature

microRNAs (1):
hsa-miR-3690
